# autosomal dominant nonsyndromic deafness 1

Organism: Rattus norvegicus
Source: Rat Genome Database disease ontology annotations
Evidence codes: ISO sequence orthology

An autosomal dominant nonsyndromic deafness that is characterized by low frequency progressive hearing loss and has material basis in mutation in the DIAPH1 gene on chromosome 5q31.

Genes annotated directly (3):
- Diaph1 (diaphanous-related formin 1): ISO from CTD; ISO from OMIM; ISO from ClinVar PMID:16199547
- Ecscr (endothelial cell surface expressed chemotaxis and apoptosis regulator): ISO from ClinVar PMID:28492532
- Eif4ebp3 (eukaryotic translation initiation factor 4E binding protein 3): ISO from ClinVar PMID:28492532

Identifier: DOID:0110541
Synonyms: autosomal dominant deafness 1; autosomal dominant deafness 1, with or without thrombocytopenia; AUTOSOMAL DOMINANT NONSYNDROMIC HEARING LOSS 1; DFNA1; hereditary low frequency hearing loss 1; Konigsmark syndrome
Parent terms: is a autosomal dominant nonsyndromic deafness
